Set: Duchenne And Becker Muscular Dystrophy
Species: Homo sapiens
Database: Harmonizome dataset DisGeNET Gene-Disease Associations
Link: https://www.disgenet.org/browser/0/1/0/C3542021
Set type: disease
Association: gene-disease associations curated from genetic association studies
Measurement: genetic association by data aggregation from genome-wide association and other genetic association studies

Genes (12):
ALB, POSTN, SGCD, BEST1, OTC, UTRN, TGFB1, CCL2, CRYGD, SGCG, CD4, DMD
